# UGGUCUG

Organism: Rattus norvegicus
Source: miEAA, miRBase Seed family mature

microRNAs (1):
- rno-miR-6326
